Organism: Homo sapiens
Source: Human Phenotype Ontology gene annotations

Genes with this phenotype in their diseases (26):
- ADAMTSL2 (ADAMTS like 2): geleophysic dysplasia 1 (OMIM:231050); Geleophysic dysplasia (ORPHA:2623, occasional)
- ARSL (arylsulfatase L): Brachytelephalangic chondrodysplasia punctata (ORPHA:79345, occasional)
- BUB1 (BUB1 mitotic checkpoint serine/threonine kinase): microcephaly 30, primary, autosomal recessive (OMIM:620183, 2/2)
- DDRGK1 (DDRGK domain containing 1): Spondyloepimetaphyseal dysplasia, Shohat type (ORPHA:93352, occasional)
- DHCR7 (7-dehydrocholesterol reductase): Smith-Lemli-Opitz syndrome (ORPHA:818, frequent)
- EBP (EBP cholestenol delta-isomerase): X-linked chondrodysplasia punctata 2 (OMIM:302960)
- FBN1 (fibrillin 1): Geleophysic dysplasia (ORPHA:2623, occasional)
- FLNB (filamin B): Larsen syndrome (OMIM:150250)
- FOXI1 (forkhead box I1): Pendred syndrome (ORPHA:705, occasional)
- FRAS1 (Fraser extracellular matrix complex subunit 1): Fraser syndrome (ORPHA:2052, occasional)
- FREM2 (FRAS1 related extracellular matrix 2): Fraser syndrome (ORPHA:2052, occasional)
- GRIP1 (glutamate receptor interacting protein 1): Fraser syndrome (ORPHA:2052, occasional)
- HOXD13 (homeobox D13): VACTERL/VATER association (ORPHA:887, very frequent)
- HYLS1 (HYLS1 centriolar and ciliogenesis associated): hydrolethalus syndrome 1 (OMIM:236680, 29/38)
- IDUA (alpha-L-iduronidase): Hurler-Scheie syndrome (OMIM:607015)
- KCNJ10 (potassium inwardly rectifying channel subfamily J member 10): Pendred syndrome (ORPHA:705, occasional)
- LTBP3 (latent transforming growth factor beta binding protein 3): Geleophysic dysplasia (ORPHA:2623, occasional); geleophysic dysplasia 3 (OMIM:617809)
- MAP3K7 (mitogen-activated protein kinase kinase kinase 7): frontometaphyseal dysplasia 2 (OMIM:617137)
- PCNT (pericentrin): Microcephalic osteodysplastic primordial dwarfism type II (ORPHA:2637, occasional)
- RMRP (RNA component of mitochondrial RNA processing endoribonuclease): Cartilage-hair hypoplasia (ORPHA:175, very frequent)
- RSPO2 (R-spondin 2): Tetraamelia-multiple malformations syndrome (ORPHA:3301, frequent)
- SLC26A4 (solute carrier family 26 member 4): Pendred syndrome (ORPHA:705, occasional)
- SOX9 (SRY-box transcription factor 9): Isolated Pierre Robin sequence (ORPHA:718, occasional)
- TBX4 (T-box transcription factor 4): Tetraamelia-multiple malformations syndrome (ORPHA:3301, frequent)
- WNT3 (Wnt family member 3): Tetraamelia-multiple malformations syndrome (ORPHA:3301, frequent)
- ZEB2 (zinc finger E-box binding homeobox 2): Mowat-Wilson syndrome due to monosomy 2q22 (ORPHA:261537, very rare); Mowat-Wilson syndrome due to a ZEB2 point mutation (ORPHA:261552, very rare)

Further genes annotated to more specific terms (5):
- EXTL3 (exostosin like glycosyltransferase 3)
- KIF7 (kinesin family member 7)
- MGP (matrix Gla protein)
- SLC26A2 (solute carrier family 26 member 2)
- SMAD4 (SMAD family member 4)

Phenotype: Tracheal stenosis
Identifier: HP:0002777
Synonyms: Narrowing of windpipe
Parent terms: is a Abnormal tracheal morphology
Child terms with annotated genes: Laryngotracheal stenosis (5); Tracheal atresia (4)
